severe congenital neutropenia 8
Xenopus tropicalis, Alliance of Genome Resources disease annotations

An autosomal dominant severe congenital neutropenia characterized by decreased neutrophils and onset of recurrent bacterial infections in early infancy that has material basis in heterozygous mutation in the SRP54 gene on chromosome 14q13.2.

Identifier: DOID:0112135
Synonyms: autosomal dominant severe congenital neutropenia 8 with or without pancreatic dysfunction and/or neurological abnormalities; SCN8; SDSL; severe congenital neutropenia 8, autosomal dominant, with or without pancreatic dysfunction and/or neurologic abnormalities; severe congenital neutropenia, autosomal dominant 8; Shwachman-Diamond syndrome-like
Parent terms: is a autosomal dominant severe congenital neutropenia
Evidence codes: IEA electronic annotation

Associated genes (1):
- srp54 (signal recognition particle 54kDa): implicated via orthology, IEA based on SRP54 (Hsa), SRP54 (Sce)
